GO term: glyceryl-ether monooxygenase activity
Species: Danio rerio
Database: Gene Ontology annotations
Description: Catalysis of the reaction: 1-alkyl-sn-glycerol + O2 + (tetrahydrobiopterin/tetrahydropteridine) = 1-hydroxyalkyl-sn-glycerol + H2O + (dihydrobiopterin/dihydropteridine).
Identifier: GO:0050479
Parent terms: is a oxidoreductase activity, acting on paired donors, with incorporation or reduction of molecular oxygen, reduced pteridine as one donor, and incorporation of one atom of oxygen
Aspect: molecular function
Evidence codes: IBA biological aspect of ancestor; IEA electronic annotation; ISS sequence or structural similarity

Genes annotated directly (1):
- agmo (alkylglycerol monooxygenase): enables, IEA; ISS; IBA
